# Joubert syndrome 14

Organism: Homo sapiens
Source: Rat Genome Database disease ontology annotations
Evidence codes: IAGP association of genotype and phenotype

A Joubert syndrome characterized by severe mental retardation, hypoplasia of the cerebellar vermis and molar tooth sign on brain imaging, hypotonia, abnormal breathing pattern in infancy, and dysmorphic facial features that has material basis in homozygous or compound heterozygous mutation in the TMEM237 gene on chromosome 2q33.

Genes annotated directly (1):
- TMEM237 (transmembrane protein 237): IAGP from ClinVar; IAGP from OMIM; IAGP from ClinVar PMID:16199547; 5 more

Identifier: DOID:0110983
Synonyms: JBTS14
Parent terms: is a Joubert syndrome; is a intellectual disability
